Generalized hypotrichosis
Homo sapiens, Human Phenotype Ontology gene annotations

Reduced or lacking hair growth in a generalized distribution.

Identifier: HP:0004528
Synonyms: Generalised hypotrichosis; Hypotrichosis, generalised; Hypotrichosis, generalized
Parent terms: is a Sparse hair

Genes with this phenotype in their diseases (4):
- KRT74 (keratin 74): Hypotrichosis simplex of the scalp (ORPHA:90368)
- GJB6 (gap junction protein beta 6): Hidrotic ectodermal dysplasia (ORPHA:189, occasional)
- CDSN (corneodesmosin): Hypotrichosis simplex of the scalp (ORPHA:90368)
- GJA1 (gap junction protein alpha 1): Autosomal dominant palmoplantar keratoderma and congenital alopecia (ORPHA:1010, frequent)
